# alcohol dehydrogenase (NADP+) activity

Organism: Danio rerio
Source: Gene Ontology annotations
Aspect: molecular function
Evidence codes: IBA biological aspect of ancestor; IEA electronic annotation; IMP mutant phenotype; ISS sequence or structural similarity

Catalysis of the reaction: an alcohol + NADP+ = an aldehyde or ketone + NADPH + H+.

Genes annotated directly (4):
- akr1a1a (aldo-keto reductase family 1, member A1a (aldehyde reductase)): enables, IEA; ISS
- zgc:56622 (zgc:56622): enables, IEA
- akr1a1b (aldo-keto reductase family 1, member A1b (aldehyde reductase)): enables, IMP (part of regulation of gluconeogenesis) PMID:33251496; IMP (part of glucose homeostasis) PMID:33251496; IEA; ISS
- kcnab2b (potassium voltage-gated channel subfamily A regulatory beta subunit 2b): enables, IBA

Further genes annotated to more specific terms (11):
rdh12, si:dkey-94e7.2, dhrs4, zgc:110366, rdh14b, rdh12l, cbr1l, rdh8b, si:dkey-73n8.3, rdh10b, rdh20

Identifier: GO:0008106
Synonyms: alcohol:NADP dehydrogenase activity; aldehyde reductase (NADPH) activity; NADP-aldehyde reductase activity
Parent terms: is a alcohol dehydrogenase [NAD(P)+] activity
Child terms with annotated genes: aldose reductase (NADPH) activity (3); carbonyl reductase (NADPH) activity (2); all-trans-retinol dehydrogenase (NADP+) activity (8)
